Organism: Homo sapiens
Source: Harmonizome dataset ESCAPE Omics Signatures of Genes and Proteins for Stem Cells
Set type: PubMedID
Association: gene-PubMedID associations by PubMedID of publication reporting gene signature
Measurement: association by data aggregation

Positive association (203):
SEPTIN1, CIDEA, MREG, SLC29A1, NFIB, AFF1, NRP2, TCL1A, ZBTB44, CELA2A, AMPD3, TMEM64, GADD45A, PFKP, SLC6A8, SNTA1, NOCT, ZNF780A, PLEKHB1, ZEB1, INHBB, ITGB7, LGALS3, GSTA3, HBEGF,
RARG, CAPNS1, MYO1F, DDIT3, MYL7, TUBA3E, ZFP42, GJC1, KLF5, MYOM2, NME7, GOT1, AARD, DDAH1, HAP1, TGFBI, SFRP1, ASNS, GYS1, TBX3, CRYBG2, ATP2A3, LDHB, CSNK1E, GUCA1A,
PDE8A, ATP1B1, CMTM7, CFAP91, SLC30A3, FGF4, TFCP2L1, GLI2, AOC3, AK7, HAGH, MYL4, GJB4, ACAA2, SPINT1, THY1, MFGE8, ALOX12B, CCND3, MRAS, SIRT1, ADA, MYL2, ETV4, ZP3,
AKR1B10, SPRY4, NCAM1, ZMYM3, TMSB10, CLGN, SLC29A3, SEMA4A, TEKT1, ELAVL3, NFKB1, ADPRH, LAPTM5, MOK, ARK2C, VEGFC, COBL, KHSRP, UPP1, ZFHX2, BBS2, TLE5, FABP3, APLP1, LLGL2,
SMYD1, AK3, CBLN1, GFOD1, VEGFA, GJB3, TRIML1, HEBP1, CRABP1, ARIH2, MYOF, CRYM, KLK3, PCSK6, DDC, EDN1, DMTN, PLA2G10, NID1, ITPR3, GNA15, OAS1, LRRC34, KIT, BDH1,
RASGRP2, IDH2, DCBLD1, TMEM181, TMEFF1, EPB41L4A, SLC47A1, EPHA4, SPATS1, ZFP57, TOB1, PCOLCE, CABP1, FZD5, MANBA, EVA1A, LST1, KHDC3L, COX7A1, KHNYN, KLF4, APOD, SLC51A, ZAP70, LONRF1,
IRAG2, EME1, SLC11A1, GBX2, BMP4, MSC, HLA-A, NOTCH4, SEMA6C, CPLX1, MT3, BCAT1, G3BP2, ADGRE5, KDELR3, ESRRB, REEP1, DDAH2, AIRE, STMN3, RFX2, AURKC, ILDR1, DNAJC6, NINL,
JAM2, CCNE1, AGPAT2, CYP11A1, NTN1, EMP1, RAB6B, E2F2, TMEM191C, SMARCD3, ESYT1, MYBL2, UCP2, TGM1, STMN2, ITGAE, CCDC3, HK1, GAD1, ST8SIA1, ITPKA, MAPT, TF, MYH3, NFATC2IP,
PLCD1, ANP32A, PDK4

Negative association (196):
AASS, ABCD4, ABCG1, ACSL5, ACTA1, ACTA2, AGGF1, ALG14, ANXA3, AP1M2, AP3B2, ARHGEF3, ARMCX2, ATP10A, B2M, BBX, BCL11A, BCOR, CALML4, CARD10, CCN2, CCND2, CCNG1, CD276, CD47,
CDC42EP5, CDK6, CDKN1C, CDX2, CHD9, CHRM3, CLPS, CLTB, CNN2, COMMD3, CRYAB, CSF2RA, CSRP1, CXCL12, DAB2, DDIT4, DLK1, DMKN, DNMT3B, DST, DUSP5, EDA2R, EEF2K, EFNA5, EFNB1,
EGLN3, ENPP2, EPHX2, FCGRT, FGF5, FGFBP1, FGFR2, FGR, FLT1, FNBP1, FOXP1, FXYD6, GADD45G, GALNT1, GAP43, GATA2, GATA3, GBP1, GBP3, GHR, GLI3, GNA14, GNG10, GPC1, GPX2,
GSTT2, HAS2, HEY1, HIPK2, ID1, ID2, IFITM1, IFITM3, IGFBP3, IMPACT, INSR, IRF1, IRX3, ITGB5, ITM2A, KCNK1, KIF21A, KRAS, KRT17, LGALS1, LIMK2, LRP2, LRPAP1, LRRK1, LXN,
MACROH2A1, MBNL2, MEG3, MEG8, MICALL1, MRC2, MS4A10, MSN, MSX1, MXD4, MYH9, MYL3, NCKAP1, NDN, NELFA, NGFR, NOTCH3, NRK, NSMAF, OTX2, PBX1, PCDH1, PCSK9, PDLIM4, PDZK1,
PHLDA3, PITX2, PLCXD1, PLK2, PODXL, POU3F1, PRKACB, PROM1, PRTG, PSMB8, PSMC1, PSME1, PTCH1, PTN, PTP4A3, PTPN14, PXMP2, RAB11FIP4, RAB15, RAI1, RARRES1, RASGRP1, RBPMS, RGS11, RHBDF1,
RHOB, RHPN2, RNF213, SERPINE2, SERPINH1, SETD7, SLC1A4, SLC27A2, SLC27A3, SLC35B4, SLC38A2, SLC40A1, SLC5A5, SMARCA1, SMOX, SNED1, SOAT1, SOX11, SOX18, SP5, SPTBN1, SQSTM1, SSBP3, ST14, ST6GAL1,
STX3, SULF1, SUV39H1, TAP2, TBX4, TEK, TP53INP1, TP73, TPD52L1, TPM2, TRH, TRIB2, TRIM47, TSPAN32, UBE2E2, UBE2H, UNC5B, VAMP3, WNT8A, WT1, ZYX

Gene set: mRNA_ESRRB_19136965
Study: PMID:19136965
